Disease: sleep disorder
Species: Xenopus laevis
Database: Alliance of Genome Resources disease annotations
Description: A disease of mental health that involves disruption of sleep patterns.
Identifier: DOID:535
Synonyms: long sleeper syndrome; non-organic sleep disorder; sleep disorders; Sleep Related Neurogenic Tachypnea; Sleep Wake Disorder; sleep wake disorders
Parent terms: is a disease of mental health; is a Neurologic Manifestations
Child terms with annotated genes: advanced sleep phase syndrome (11); familial temporal lobe epilepsy 1 (2); bruxism (2); Dyssomnias (120); Parasomnias (12)
Evidence codes: IEA electronic annotation

Associated genes (7):
- bhlhe41.S (basic helix-loop-helix family member e41 S homeolog): implicated via orthology, IEA based on BHLHE41 (Hsa)
- adrb1.S (adrenoceptor beta 1 S homeolog): implicated via orthology, IEA based on ADRB1 (Hsa)
- npsr1.L (neuropeptide S receptor 1 L homeolog): implicated via orthology, IEA based on NPSR1 (Hsa)
- edn3.L (endothelin-3 L homeolog): implicated via orthology, IEA based on EDN3 (Hsa)
- edn3.S (endothelin-3 S homeolog): implicated via orthology, IEA based on EDN3 (Hsa)
- adrb1.L (adrenoceptor beta 1 L homeolog): implicated via orthology, IEA based on ADRB1 (Hsa)
- bhlhe41.L (basic helix-loop-helix family member e41 L homeolog): implicated via orthology, IEA based on BHLHE41 (Hsa)

Further genes annotated to more specific terms (128):
aanat.L, aanat.S, ace.L, adipoq.L, adipoq.S, app.L, app.S, atxn3.L, atxn3.S, bdnf.L, bdnf.S, ccl5.L, ccl5.S, cd40lg.L, cd40lg.S, chkb.L, chkb.S, chrna2.L, chrna2.S, cnp.L, cnp.S, crp.2.L, crp.2.S, crp.4.L, crp.L,
cry1.L, cry1.S, csnk1d.L, csnk1d.S, ctss.L, ctss.S, cyba.L, cyba.S, cysltr1.L, cysltr1.S, dnmt1.L, dnmt1.S, edn1.L, edn1.S, ednra.L, ednra.S, gc.S, ghrh.L, glra1.L, glra1.S, hcrt.L, hcrt.S, hmox1.L, hmox1.S, htr2a.L,
htr2a.S, il18.L, il18.S, il1b.L, il1b.S, il6.L, il6.S, il6r.L, il6r.S, ins.L, ins.S, lbx1.L, lbx1.S, lep.L, lep.S, lepr.L, lepr.S, lgi1.L, lgi1.S, ltc4s.2.L, mapt.L, mapt.S, mmp9.2.L, mmp9.2.S, mmp9.S,
myo1h.L, myo1h.S, nefl.L, nefl.S, ngf.L, ngf.S, nos2.L, nos2.S, nos3.L, nr3c1.L, nr3c1.S, ntrk1.L, ntrk1.S, per2.L, per3.L, per3.S, phox2b.L, phox2b.S, pla2g7.L, prnp.L, prnp.S, ptgs2.L, ptgs2.S, ptx3.L, ptx3.S,
rela.L, rela.S, serpine1.L, serpine1.S, sftpb.L, sftpb.S, slc11a2.L, slc11a2.S, slc6a4.L, slc6a4.S, slc6a4l.L, slc6a4l.S, snca.L, snca.S, tardbp.L, tardbp.S, tbp.L, tbp.S, tf.L, tf.S, timeless.L, timeless.S, tnf.L, tnf.S, tnfrsf1a.L,
tnfrsf1a.S, vdr.L, vdr.S
